decreased CD4-negative NK T cell number
Mus musculus, Mouse Genome Informatics, Mammalian Phenotype annotations of single-gene genotypes

reduction in the number of CD4-negative NK T cells

Identifier: MP:0013510
Synonyms: reduced CD4-negative NK T cell number
Parent terms: is a decreased NK T cell number; is a abnormal CD4-negative NK T cell number
Child terms with annotated genes: decreased memory-marker CD4-negative NK T cell number (9)

Genes whose perturbation gives this phenotype (5):
- Abcg8 (ATP binding cassette subfamily G member 8): Abcg8<tm1b(KOMP)Wtsi>/Abcg8<tm1b(KOMP)Wtsi>
- Bach2 (BTB and CNC homology, basic leucine zipper transcription factor 2): Bach2<tm1b(EUCOMM)Wtsi>/Bach2<tm1b(EUCOMM)Wtsi>
- Gimap6 (GTPase, IMAP family member 6): Gimap6<tm1a(KOMP)Wtsi>/Gimap6<tm1a(KOMP)Wtsi>
- Nub1 (negative regulator of ubiquitin-like proteins 1): Nub1<tm1b(EUCOMM)Hmgu>/Nub1<tm1b(EUCOMM)Hmgu>
- Ube3c (ubiquitin protein ligase E3C): Ube3c<tm1b(EUCOMM)Hmgu>/Ube3c<tm1b(EUCOMM)Hmgu>

Further genes annotated to more specific terms (5):
- Gmds (GDP-mannose 4, 6-dehydratase)
- Sik3 (SIK family kinase 3)
- Cog6 (component of oligomeric golgi complex 6)
- Hbs1l (Hbs1-like (S. cerevisiae))
- Clpp (caseinolytic mitochondrial matrix peptidase proteolytic subunit)
